# iodide peroxidase activity

Organism: Canis lupus familiaris
Source: Gene Ontology annotations
Aspect: molecular function
Evidence codes: IBA biological aspect of ancestor; IEA electronic annotation

Catalysis of the reactions: (1) 2 iodide + H2O2 + 2 H+ = diiodine + 2 H2O; (2) [thyroglobulin]-L-tyrosine + iodide + H2O2 + H+ = [thyroglobulin]-3-iodo-L-tyrosine + 2 H2O; (3) [thyroglobulin]-3-iodo-L-tyrosine + iodide + H2O2 + H+ = [thyroglobulin]-3,5-diiodo-L-tyrosine + 2 H2O; (4) 2 [thyroglobulin]-3,5-diiodo-L-tyrosine + H2O2 = [thyroglobulin]-L-thyroxine + [thyroglobulin]-dehydroalanine + 2 H2O; (5) [thyroglobulin]-3-iodo-L-tyrosine + [thyroglobulin]-3,5-diiodo-L-tyrosine + H2O2 = [thyroglobulin]-3,3',5-triiodo-L-thyronine + [thyroglobulin]-dehydroalanine + 2 H2O.

Genes annotated directly (1):
- TPO (thyroid peroxidase): enables, IEA; IBA

Identifier: GO:0004447
Parent terms: is a haloperoxidase activity
